Phenotype: decreased circulating iron level
Species: Rattus norvegicus
Database: Rat Genome Database, Mammalian Phenotype annotations
Description: less than the normal concentration of iron in the blood
Identifier: MP:0004151
Synonyms: hypoferraemia; hypoferremia; reduced circulating iron level
Parent terms: is a abnormal circulating iron level; is a decreased iron level; is a decreased circulating mineral level

Genes whose perturbation gives this phenotype (1):
- Cp (ceruloplasmin): PMID:31560858
